Set: Thalamus
Species: Homo sapiens
Database: Enrichr library Human Gene Atlas
Set type: genes expressed above or below average in a tissue or tissue sample
Resource: http://biogps.org/downloads/

Genes (79):
SLC17A6, DPP6, RGS16, CNDP1, ADCY8, SHOX2, OPRD1, PTPN3, PITPNM1, PCP4, CPNE4, ACTR1A, TMPRSS9, BRD7P3, OLFM3, ERH, PVALB, NKX6-2, CAPN3, CARTPT, SPEN, PPP2R5D, RAB3A, TCF7L2, PNMA3,
CLCN4, ANKRD34C, NLGN3, COL6A2, SIPA1L2, CNTN2, NAT16, HMCN2, SLC24A3, SIK3, TBC1D22A, YBX3, PGAP4, SEZ6L, MOG, ACOT7, MRPL41, SYNPR, SHISAL1, USHBP1, PLCB4, COL20A1, SLC25A51, ADAM23, ADAMTS14,
PARD6A, RIMS3, SLC25A14, SCGB1C1, STUM, PPP1R3G, NEFM, AIFM3, CXCR3, NAT14, CDH6, RIMS1, UPK3B, GJD4, RNF175, NINJ2, CPNE9, TRAF3, GABBR1, PPP1R17, RGS6, GNG13, MED12L, HSPA12A, KLF16,
EXTL3, SNCG, CWF19L2, CNTN4
